# negative regulation of fibroblast growth factor production (GO:0090272)

Organism: Homo sapiens
Source: miEAA, GO Annotations indirect mature

microRNAs (2):
- hsa-miR-335-5p
- hsa-miR-26b-5p
